# glial cell projection elongation

Organism: Gallus gallus
Source: Gene Ontology annotations
Aspect: biological process
Evidence codes: IBA biological aspect of ancestor; IEA electronic annotation

The process of creating an elongation or projection from a glial cell.

Genes annotated directly (2):
- ANO1 (anoctamin 1): involved in, IEA
- CSPG5 (chondroitin sulfate proteoglycan 5): involved in, IBA

Identifier: GO:0106091
Parent terms: is a cell projection morphogenesis; part of glial cell development
